Organism: Caenorhabditis elegans
Source: WormEnrichr library Coexpression Predicted GO Biological Process 2018
Set type: genes predicted for the term from their co-expression with genes already linked to it

Genes (200):
aars-1, abcf-3, abhd-3.1, abhd-3.2, acl-11, acl-6, algn-8, amt-4, apy-1, atad-3, bckd-1B, C04G6.4, C11D2.4, C11D2.7, C17G10.1, C32E8.9, C34C12.8, C43E11.9, C45E5.1, cblc-1, ciao-1, clk-1, clpp-1, coa-6, cogc-3,
coq-2, coq-3, coq-5, coq-8, cox-15, cox-17, cpr-5, cpr-8, cps-6, cra-1, cri-3, daf-31, dars-1, ddb-1, ddl-3, dhod-1, dnj-10, dnj-21, dpm-1, ech-5, eelo-2, eif-3.F, eif-3.K, elo-6, eng-1,
erfa-3, etfa-1, F09E5.3, F10B5.2, F25B4.7, F25B5.5, F30F8.9, F32H5.1, F44E7.4, F45G2.8, F45G2.9, F46B6.6, F52C12.2, F52C6.3, F53A3.7, fars-1, fars-3, fbf-2, fce-1, fdps-1, fecl-1, fem-1, fitm-2, fzo-1, gars-1,
gfm-1, ggtb-1, gmps-1, gop-1, gro-1, gsy-1, gtf-2H3, gtf-2H4, haao-1, haf-3, haf-6, hmgr-1, hmgs-1, hrg-4, hrg-7, hsp-60, iars-1, iars-2, idi-1, immp-2, K05C4.5, K10C3.5, K12H4.3, kat-1, lars-2,
let-754, letm-1, lias-1, lpd-8, mals-1, mars-1, mcat-1, mppa-1, mppb-1, mrpl-10, mrpl-11, mrpl-13, mrpl-2, mrpl-23, mrpl-24, mrpl-39, mrpl-41, mrpl-47, mrps-11, mrps-12, mrps-15, mrps-18B, mrps-2, mrps-21, mrps-9,
mtcu-1, mtrf-1L, mtss-1, mut-14, mutd-1, nars-1, natb-1, ndab-2, ndus-8, ndx-4, nmrk-1, nsun-5, nuaf-3, nud-1, nuo-4, oatr-1, odr-4, pars-1, pas-1, pas-2, pas-7, pgm-1, phb-1, phb-2, phka-1,
popl-5, ppgn-1, pps-1, prmt-5, prx-19, psme-3, qns-1, R05D3.12, R74.7, rad-8, rpc-25, rplp-1, rps-16, sars-2, sec-10, skih-2, sod-2, spl-1, sptl-1, T22D1.3, taf-13, timm-17B.1, timm-23, tin-10, tin-44,
tmem-208, tomm-40, tomm-7, tpk-1, trpp-5, trx-4, tsen-34, tsfm-1, tufm-2, tut-1, ubh-4, vars-1, vps-16, vps-22, vps-26, vps-51, wrn-1, Y116A8C.30, Y39B6A.34, Y45F10D.7, Y48B6A.13, Y53C12B.1, Y53G8AR.5, Y53G8AR.8, Y54E10A.11

Gene list: quinone biosynthetic process (GO:1901663)
